# thiamine biosynthetic process

Organism: Schizosaccharomyces pombe
Source: Gene Ontology annotations
Aspect: biological process
Evidence codes: IBA biological aspect of ancestor; IEA electronic annotation; IMP mutant phenotype

The chemical reactions and pathways resulting in the formation of thiamine (vitamin B1), a water soluble vitamin present in fresh vegetables and meats, especially liver.

Genes annotated directly (3):
- nmt1 (4-amino-5-hydroxymethyl-2-methylpyrimidine phosphate synthase Nmt1): involved in, IMP PMID:2358444; IEA; IBA
- tnr3 (thiamine diphosphokinase Tnr3/ Nudix hydrolase fusion protein): involved in, IMP PMID:1551569
- thi2 (thiamine thiazole synthase): involved in, IMP PMID:1868574; IMP PMID:7992507; IEA

Genes annotated directly: involved in, IEA; IBA (4):
SPOM_SPCC18B5.05C, thi20, thi201, thi4

Further genes annotated to more specific terms (1):
- pho4 (thiamine-repressible acid phosphatase Pho4)

Identifier: GO:0009228
Synonyms: thiamin anabolism; thiamin biosynthetic process; thiamine biosynthesis; thiamine formation; thiamine synthesis; vitamin B1 biosynthesis
Parent terms: is a thiamine metabolic process; is a primary alcohol biosynthetic process; is a thiamine-containing compound biosynthetic process
Child terms with annotated genes: thiamine salvage (2)
